GO term: RNA polymerase I transcription regulatory region sequence-specific DNA binding
Species: Candida albicans SC5314
Database: Gene Ontology annotations
Description: Binding to a specific sequence of DNA that is part of a regulatory region that controls the transcription of a gene or cistron by RNA polymerase I.
Identifier: GO:0001163
Parent terms: is a transcription cis-regulatory region binding
Child terms with annotated genes: RNA polymerase I core promoter sequence-specific DNA binding (2); RNA polymerase I cis-regulatory region sequence-specific DNA binding (1)
Aspect: molecular function
Evidence codes: IBA biological aspect of ancestor; IEA electronic annotation

Genes annotated directly (2):
- CAALFM_C406090CA (uncharacterized protein): enables, IBA
- POL5 (DNA-directed DNA polymerase): enables, IEA

Further genes annotated to more specific terms (3):
CAALFM_CR04310CA CAALFM_C202630WA RRN11
